Set: spermatid development (GO:0007286)
Species: Caenorhabditis elegans
Database: WormEnrichr library GO Biological Process GeneRIF Predicted zscore
Set type: genes predicted for the term from their co-expression with genes already linked to it

Genes (200):
mre-11, uba-1, lrg-1, natc-1, Y82E9BR.2, Y37H2A.18, bath-34, dnj-28, T26A5.2, snpc-4, gla-3, npp-10, npp-12, rmh-1, hcp-1, btf-1, C16A11.4, smgl-2, sun-1, deps-1, smc-4, ani-2, him-6, C16A11.3, wrn-1,
rod-1, dna-2, ythc-2, rad-54.L, tpp-2, immt-2, msh-6, klc-1, cas-2, R06C7.2, mut-7, him-1, W05F2.6, prg-1, Y57A10A.1, tbc-2, F46B6.5, mip-2, let-99, clk-2, aspm-1, wago-4, nop-1, duo-1, tat-3,
nos-1, Y57A10A.31, C28A5.1, F26F2.7, wdr-5.3, cpb-3, hpo-40, xpf-1, parp-1, hcp-2, klp-19, pid-4, T23H2.3, sep-1, atl-1, C27F2.7, spd-5, smc-6, npp-9, gld-3, hrde-1, glh-2, C27D9.1, chs-1, glp-1,
msh-5, M01F1.8, pid-5, rga-3, cbd-1, T07C4.3, nos-3, Y110A7A.15, nemp-1, wee-1.3, ints-2, Y53C10A.1, npp-21, apc-1, F56C9.6, C09D4.4, sdha-2, R119.1, K12D12.5, zim-3, K11H3.4, scc-1, athp-1, M116.5, hira-1,
cye-1, zipt-7.1, isw-1, C14B1.7, heri-1, K05C4.4, npp-15, Y53F4B.9, ufd-3, F25G6.9, C30G12.6, htp-3, such-1, lex-1, nmy-2, rcor-1, ZC317.7, icp-1, cyp-31A3, F54D10.4, mip-1, ztf-20, xnd-1, Y56A3A.16, bath-12,
elli-1, memi-2, rrf-3, mct-5, mask-1, morc-1, C14C11.2, glh-3, rnp-8, rtel-1, rev-3, F54E12.2, T12C9.7, pgap-1, mel-28, ima-2, Y53C12A.11, xpc-1, bath-19, orc-1, npp-6, Y59A8B.21, ints-4, duo-3, D1044.6,
F45F2.10, plk-2, ntl-2.2, R10H10.7, H04D03.2, zyg-9, tbcd-1, polq-1, ect-2, wago-1, H05L14.2, F26G1.1, Y66D12A.19, rpn-1, T11G6.5, czw-1, Y57A10A.4, drp-1, Y43E12A.3, dog-1, ego-1, syp-5, herd-1, memi-1, hcp-4,
Y32B12B.4, F44E7.4, T16G12.6, hrpk-2, puf-8, ints-11, K11H3.8, spd-2, lotr-1, sumv-1, nefr-1, R07B7.2, msh-2, cpb-1, pole-1, cpg-4, zwl-1, usp-48, pold-1, npp-14, rsa-2, rpn-2, spe-44, tim-1, coh-4
